Organism: Rattus norvegicus
Source: Alliance of Genome Resources disease annotations
Evidence codes: IEA electronic annotation; IEP expression pattern

Associated genes (4):
- Ccl5 (C-C motif chemokine ligand 5): marker, IEP PMID:19232006
- Ccr2 (C-C motif chemokine receptor 2): implicated via orthology, IEA based on CCR2 (Hsa)
- Ccr5 (C-C motif chemokine receptor 5): implicated via orthology, IEA based on CCR5 (Hsa)
- Cfh (complement factor H): implicated via orthology, IEA based on CFH (Hsa)

Further genes annotated to more specific terms (16):
Cfb, Col2a1, H2-m10.6l, Il10, Il2, Il6, RT1-A1, RT1-A2, RT1-CE1, RT1-CE11, RT1-CE14, RT1-CE16, RT1-CE2, RT1-M10-ps4, RT1-M2, RT1-S3

Disease: posterior uveitis
Inflammation of the choroid as well as the retina and vitreous body. Some form of visual disturbance is usually present. The most important characteristics of posterior uveitis are vitreous opacities, choroiditis, and chorioretinitis.
Identifier: DOID:12574
Parent terms: is a panuveitis
Child terms with annotated genes: choroiditis (17); White Dot Syndromes (12)
